GO term: 2',3'-cyclic GMP-AMP binding
Species: Gallus gallus
Database: Gene Ontology annotations
Description: Binding to 2',3' cyclic GMP-AMP (cGAMP) nucleotide, a cyclic purine dinucleotide that consists of AMP and GMP units cyclized via 2',5' and 3',5' linkages.
Identifier: GO:0061507
Synonyms: 2',3' cGAMP binding; 2',3' cyclic GAMP binding; 2',3'-cGAMP binding; 2',3'-cyclic GAMP binding; 2',5-3',5'-cyclic GMP-AMP binding; c[G(2',5')pA(3',5')p] binding
Parent terms: is a adenyl ribonucleotide binding; is a guanyl ribonucleotide binding; is a anion binding; is a cyclic GMP-AMP binding
Aspect: molecular function
Evidence codes: IBA biological aspect of ancestor; IDA direct assay; IEA electronic annotation; ISS sequence or structural similarity

Genes annotated directly (2):
- TMEM173 (transmembrane protein 173): enables, IDA PMID:30842659; IBA; IEA; ISS
- SLC19A1 (solute carrier family 19 member 1): enables, IEA
